pyrimidine deoxyribonucleotides de novo biosynthesis
Homo sapiens, HumanCyc, ConsensusPathDB

Genes (16):
DTYMK, DUT, NME1, NME1-NME2, NME2, NME2P1, NME3, NME4, NME5, NME6, NME7, NTPCR, RRM1, RRM2, RRM2B, TYMS
